Hgf (hepatocyte growth factor)
Mus musculus, TFLink, small-scale evidence

Targets (2):
- Met (met proto-oncogene, receptor tyrosine kinase): inferred by curator [TRRUST]; PMID 10713700, 29087512
- Sltm (SAFB-like, transcription modulator): inferred by curator [TRRUST]; PMID 10713700, 29087512
